Paget disease of bone 5
Homo sapiens, DISEASES (Jensen lab), knowledge channel; confidence from 1 to 5

A Paget's disease of bone that is characterized by short stature, progressive long bone deformities, fractures, vertebral collapse, skull enlargement, and hyperostosis with progressive deafness and that has material basis in osteoprotegerin deficiency caused by homozygous or compound heterozygous mutation in the TNFRSF11B gene on chromosome 8q24.

Identifier: DOID:0081368
Synonyms: chronic congenital idiopathic hyperphosphatasemia; familial idiopathic hyperphosphatasemia; familial idiopathic hyperphosphatasia; familial osteoectasia; hereditary hyperphosphatasia; hyperostosis corticalis deformans juvenilis
Parent terms: is a autosomal recessive disease; is a Paget disease of bone

Genes annotated directly (1):
- TNFRSF11B (TNF receptor superfamily member 11b): confidence 5, MedlinePlus
